Organism: Homo sapiens
Source: Enrichr library CellMarker Augmented 2021
Set type: marker genes of a cell type
Resource: http://biocc.hrbmu.edu.cn/CellMarker/

Genes (101):
- ABCD2 (ATP binding cassette subfamily D member 2)
- AGO4 (argonaute RISC component 4)
- ANKRD10 (ankyrin repeat domain 10)
- AOAH (acyloxyacyl hydrolase)
- ARHGEF6 (Rac/Cdc42 guanine nucleotide exchange factor 6)
- ATP8A1 (ATPase phospholipid transporting 8A1)
- B3GAT1 (beta-1,3-glucuronyltransferase 1)
- BACH2 (BACH transcriptional regulator 2)
- BEND5 (BEN domain containing 5)
- C11orf21 (chromosome 11 open reading frame 21)
- C1orf162 (chromosome 1 open reading frame 162)
- C9orf72 (C9orf72-SMCR8 complex subunit)
- CARD8 (caspase recruitment domain family member 8)
- CD2 (CD2 molecule)
- CD247 (CD247 molecule)
- CD3D (CD3 delta subunit of T-cell receptor complex)
- CD3E (CD3 epsilon subunit of T-cell receptor complex)
- CD8A (CD8 subunit alpha)
- CD8B (CD8 subunit beta)
- CELF2 (CUGBP Elav-like family member 2)
- CLEC2D (C-type lectin domain family 2 member D)
- CLK1 (CDC like kinase 1)
- CLK4 (CDC like kinase 4)
- CRBN (cereblon)
- CX3CR1 (C-X3-C motif chemokine receptor 1)
- CYSLTR2 (cysteinyl leukotriene receptor 2)
- ELMO1 (engulfment and cell motility 1)
- EVL (Enah/Vasp-like)
- FCGR3A (Fc gamma receptor IIIa)
- FCRL6 (Fc receptor like 6)
- FGFBP2 (fibroblast growth factor binding protein 2)
- FYN (FYN proto-oncogene, Src family tyrosine kinase)
- GIMAP4 (GTPase, IMAP family member 4)
- GIMAP5 (GTPase, IMAP family member 5)
- GIMAP7 (GTPase, IMAP family member 7)
- GLT1D1 (glycosyltransferase 1 domain containing 1)
- GNG2 (G protein subunit gamma 2)
- GNLY (granulysin)
- GPR171 (G protein-coupled receptor 171)
- GPRIN3 (GPRIN family member 3)
- GZMA (granzyme A)
- GZMB (granzyme B)
- GZMH (granzyme H)
- GZMK (granzyme K)
- HRH2 (histamine receptor H2)
- ICOS (inducible T cell costimulator)
- IKZF1 (IKAROS family zinc finger 1)
- IPCEF1 (interaction protein for cytohesin exchange factors 1)
- ITK (IL2 inducible T cell kinase)
- JAKMIP1 (janus kinase and microtubule interacting protein 1)
- JAKMIP2 (janus kinase and microtubule interacting protein 2)
- KCNA2 (potassium voltage-gated channel subfamily A member 2)
- KCNA3 (potassium voltage-gated channel subfamily A member 3)
- KLRB1 (killer cell lectin like receptor B1)
- KLRC4-KLRK1 (KLRC4-KLRK1 readthrough)
- KLRF1 (killer cell lectin like receptor F1)
- KLRK1 (killer cell lectin like receptor K1)
- LRRN3 (leucine rich repeat neuronal 3)
- N4BP2L1 (NEDD4 binding protein 2 like 1)
- N4BP2L2 (NEDD4 binding protein 2 like 2)
- NCAM1 (neural cell adhesion molecule 1)
- NELL2 (neural EGFL like 2)
- NKG7 (natural killer cell granule protein 7)
- P2RY14 (purinergic receptor P2Y14)
- PLXNC1 (plexin C1)
- PNISR (PNN interacting serine and arginine rich protein)
- PPP1R16B (protein phosphatase 1 regulatory subunit 16B)
- PRF1 (perforin 1)
- PRKCB (protein kinase C beta)
- PTGDR (prostaglandin D2 receptor)
- RASGRP2 (RAS guanyl releasing protein 2)
- RASSF2 (Ras association domain family member 2)
- RBM5 (RNA binding motif protein 5)
- RCBTB2 (RCC1 and BTB domain containing protein 2)
- RNF175 (ring finger protein 175)
- RNPC3 (RNA binding region (RNP1, RRM) containing 3)
- RORA (RAR related orphan receptor A)
- RSRP1 (arginine and serine rich protein 1)
- SAMD3 (sterile alpha motif domain containing 3)
- SATB1 (SATB homeobox 1)
- SCML4 (Scm polycomb group protein like 4)
- SENP7 (SUMO specific peptidase 7)
- SH2D1A (SH2 domain containing 1A)
- SH2D3C (SH2 domain containing 3C)
- SLA (Src like adaptor)
- SPOCK2 (SPARC (osteonectin), cwcv and kazal like domains proteoglycan 2)
- SYT11 (synaptotagmin 11)
- TAGAP (T cell activation RhoGTPase activating protein)
- THEMIS (thymocyte selection associated)
- TIA1 (TIA1 cytotoxic granule associated RNA binding protein)
- TIGIT (T cell immunoreceptor with Ig and ITIM domains)
- TRAC (T cell receptor alpha constant)
- TRAT1 (T cell receptor associated transmembrane adaptor 1)
- TRBC1 (T cell receptor beta constant 1)
- TRDC (T cell receptor delta constant)
- TRGV10 (T cell receptor gamma variable 10 (non-functional))
- TSPAN32 (tetraspanin 32)
- YPEL1 (yippee like 1)
- ZAP70 (zeta chain of T cell receptor associated protein kinase 70)
- ZEB2 (zinc finger E-box binding homeobox 2)
- ZMAT1 (zinc finger matrin-type 1)

Gene set: Lymphoid cell:Blood
